Organism: Rattus norvegicus
Source: Gene Ontology annotations
Aspect: biological process
Evidence codes: IDA direct assay; IEA electronic annotation; ISO sequence orthology; ISS sequence or structural similarity

Genes annotated directly (6):
- Fgfr4 (fibroblast growth factor receptor 4): involved in, ISS; ISO
- Slc17a6 (solute carrier family 17 member 6): involved in, ISS; ISO
- Slc17a7 (solute carrier family 17 member 7): involved in, IDA PMID:33440152; ISO
- Slc17a8 (solute carrier family 17 member 8): involved in, ISS; IEA; ISO
- Tmem174 (transmembrane protein 174): involved in, ISS; IEA; ISO
- Umod (uromodulin): acts upstream of or within, ISO

Genes annotated directly: involved in, IEA; ISO (5):
Abcc6, Alpl, Fgf23, Pth, Slc34a1

Genes annotated directly: involved in, ISO (4):
- Ankh (ANKH inorganic pyrophosphate transport regulator)
- Enpp1 (ectonucleotide pyrophosphatase/phosphodiesterase 1)
- Enpp3 (ectonucleotide pyrophosphatase/phosphodiesterase 3)
- Sfrp4 (secreted frizzled-related protein 4)

Further genes annotated to more specific terms (6):
Gcm2 Nherf1 Slc34a2 Slc34a3 Spp1 Xpr1

GO term: phosphate ion homeostasis
Any process involved in the maintenance of an internal steady state of phosphate ions within an organism or cell.
Identifier: GO:0055062
Synonyms: Pi homeostasis
Parent terms: is a inorganic ion homeostasis
Child terms with annotated genes: intracellular phosphate ion homeostasis (11)
